GO term: generation of precursor metabolites and energy
Species: Dictyostelium discoideum
Database: Gene Ontology annotations
Description: The chemical reactions and pathways resulting in the formation of precursor metabolites, substances from which energy is derived, and any process involved in the liberation of energy from these substances.
Identifier: GO:0006091
Parent terms: is a metabolic process
Child terms with annotated genes: glycolytic process (13); NADPH regeneration (10); pentose-phosphate shunt, non-oxidative branch (3); energy derivation by oxidation of organic compounds (102); electron transport chain (43)
Aspect: biological process
Evidence codes: IEA electronic annotation; ISS sequence or structural similarity

Genes annotated directly (3):
- gnpda1 (glucosamine-6-phosphate deaminase): involved in, ISS
- DDB_G0269046 (NAD+ transhydrogenase): involved in, IEA
- DDB_G0289993 (acyl-CoA oxidase): involved in, ISS

Further genes annotated to more specific terms (116):
aco2, agl, aifB, aifC, aifD, aslA-1, atg10, atg12, atg18, atg3, atp5b, atp5e, atp5O, coq10-1, coq10-2, coq5, cox1/2, cox11, cox3, cshA, cxeA, cxfA, cxgE, cxgS, cyb5A,
cyb5B, cyc1, cytB, cytC, DDB_G0267486, DDB_G0267552, DDB_G0275311, DDB_G0277419, DDB_G0280831, DDB_G0281033, DDB_G0281523, DDB_G0282057, DDB_G0283669, DDB_G0284693, DDB_G0284799, DDB_G0285021, DDB_G0287281, DDB_G0287723, DDB_G0293946, dgk, enoA, enoB, etfdh, fba, fdxr,
fumH, g6pd-1, g6pd-2, glcS, glgB, glk, glkA, glpD, glpV, gltA, gnd, gpdA, gpi, gpmA, idhA, idhB, idhC, idhM, mdhA, mdhB, mdhC, midA, nad1, nad11, nad2,
nad4, nad4L, nad5, nad7, ndufa5, ndufs4, ndufs7, ndufs8, ndufv1, ndufv2, odhB, ogdh, pdhA, pdhB, pdhC, pdhX, pfkA, pgkA, pgl, pyk, roco4, rpe, rpiA, scsA, scsB,
scsC, sdhA, sdhB, sdhC, sdhD, tal, tkt-1, tkt-2, tpiA, ucr, ugpB, uppA, uqcrb, uqcrh, uqcrq, wdr45l
